MS751
Homo sapiens, Enrichr library DepMap CRISPR GeneDependency CellLines 2023

Set type: genes whose CRISPR knockout reduces the fitness of a cancer cell line
Resource: https://depmap.org/

Genes (126):
ZNF468, LIN54, OR10C1, KRT18, ASNS, RAB6A, CRTC3, WDR86, DCTN1, TSC2, UBE3A, GPATCH1, H2AC7, PI4KB, INTS15, NACA2, SPATA31A7, GSDMA, FAM25A, TMSB10, MED7, RASA4, NFE2L3, DYNC1LI2, SPAG5,
GON4L, SDHAF2, OR4C46, SCNM1, SETD1B, RABL2A, SNRNP48, CAND1, RANBP1, COPS7A, CEP131, HMGN1, CHTOP, OR4D9, TSPYL5, MLX, CIT, NUP35, RSPH9, BRCA2, API5, POM121, MYO1H, ABRAXAS1, IER3IP1,
AQP7, BRAP, RBM10, PPY, RIPK3, MT2A, UBR5, CA5A, TOR2A, PC, EIF2AK4, TSC1, H2BC3, FUBP1, ZC3H13, NUP58, HAPSTR1, MED10, DLST, SLC25A5, SSBP3, UBE2V1, JAZF1, XAGE3, TACC3,
GJA3, CNN2, IGLON5, LENG8, GMNN, RGPD4, AGAP9, KCTD10, PRRC2A, LST1, TMEM167A, CPAP, GOLGA6D, OTUD5, KRABD5, NSRP1, ZER1, KIF14, PTP4A1, PALB2, PDCL3, EIF5AL1, SFTA2, ALX3, CWC25,
C3orf38, GOLGA8R, SHC1, TGIF1, PNISR, MARK2, TRIP13, NSMCE2, GCN1, PRCC, PCNX3, GOLGA8N, LRRC37A2, VTI1B, UBE2Q1, KEAP1, NRBF2, KLHL11, NT5C3B, CUL2, CTAGE9, KRTDAP, KCTD9, LGALS9, RFC1,
LRRC37B
